# amino acid biosynthetic process

Organism: Xenopus laevis
Source: Gene Ontology annotations
Aspect: biological process
Evidence codes: IEA electronic annotation

The chemical reactions and pathways resulting in the formation of amino acids, organic acids containing one or more amino substituents.

Genes annotated directly (1):
- aldh18a1.L (aldehyde dehydrogenase 18 family member A1 L homeolog): acts upstream of or within, IEA

Further genes annotated to more specific terms (19):
- oat.S (ornithine aminotransferase S homeolog)
- oat.L (ornithine aminotransferase L homeolog)
- psph.S (phosphoserine phosphatase S homeolog)
- sephs1.L (selenophosphate synthetase 1 L homeolog)
- nags.L (N-acetylglutamate synthase L homeolog)
- pycr3.L (pyrroline-5-carboxylate reductase 3 L homeolog)
- cth.L (cystathionine gamma-lyase L homeolog)
- asns.L (asparagine synthetase (glutamine-hydrolyzing) L homeolog)
- cbs.S (cystathionine-beta-synthase S homeolog)
- phgdh.L (phosphoglycerate dehydrogenase L homeolog)
- pycr1.L (pyrroline-5-carboxylate reductase family, member 1 L homeolog)
- phgdh.S (phosphoglycerate dehydrogenase S homeolog)
- cbs.L (cystathionine-beta-synthase L homeolog)
- psat1.L (phosphoserine aminotransferase 1 L homeolog)
- carns1.L (carnosine synthase 1 L homeolog)
- gad1.S (glutamate decarboxylase 1 S homeolog)
- ass1.L (argininosuccinate synthase 1 L homeolog)
- psph.L (phosphoserine phosphatase L homeolog)
- psat1.S (phosphoserine aminotransferase 1 S homeolog)

Identifier: GO:0008652
Synonyms: amino acid anabolism; amino acid biosynthesis; amino acid formation; amino acid synthesis; cellular amino acid biosynthetic process
Parent terms: is a amino acid metabolic process; is a biosynthetic process
Child terms with annotated genes: aspartate family amino acid biosynthetic process (1); serine family amino acid biosynthetic process (9); glutamate family amino acid biosynthetic process (7); GABA biosynthetic process (1); L-selenocysteine biosynthetic process (1); carnosine biosynthetic process (1)
